response to salt stress (GO:0009651)
Arabidopsis thaliana, miEAA, GO Annotations indirect mature

microRNAs (3):
ath-miR398a-3p, ath-miR398b-3p, ath-miR398c-3p
